Gene list: PMC7300082-41598 2020 66556 MOESM11 ESM.xlsx-Supplementary Table 10-KLF9 KLF9
Species: Homo sapiens
Database: Enrichr library Rummagene transcription factors
Study: PMC7300082
Set type: gene sets mined from supplementary tables of open-access papers
Resource: https://rummagene.com/

Genes (36):
- AKAP13 (A-kinase anchoring protein 13)
- APOE (apolipoprotein E)
- AQP7 (aquaporin 7)
- AQP7B (aquaporin 7B)
- AQP7P3 (aquaporin 7 pseudogene 3)
- ASB11 (ankyrin repeat and SOCS box containing 11)
- B3GNT3 (UDP-GlcNAc:betaGal beta-1,3-N-acetylglucosaminyltransferase 3)
- CCN2 (cellular communication network factor 2)
- COL1A1 (collagen type I alpha 1 chain)
- COX17 (cytochrome c oxidase copper chaperone COX17)
- CSK (C-terminal Src kinase)
- ENO2 (enolase 2)
- FGF8 (fibroblast growth factor 8)
- FZD8 (frizzled class receptor 8)
- GNB2 (G protein subunit beta 2)
- HAS2 (hyaluronan synthase 2)
- HMGB3 (high mobility group box 3)
- LPCAT3 (lysophosphatidylcholine acyltransferase 3)
- MT1X (metallothionein 1X)
- MT2A (metallothionein 2A)
- PDE4B (phosphodiesterase 4B)
- PHOX2B (paired like homeobox 2B)
- PIK3R3 (phosphoinositide-3-kinase regulatory subunit 3)
- PLIN2 (perilipin 2)
- PSMD13 (proteasome 26S subunit, non-ATPase 13)
- RPL36 (ribosomal protein L36)
- RRM1 (ribonucleotide reductase catalytic subunit M1)
- SCGB1A1 (secretoglobin family 1A member 1)
- SGK1 (serum/glucocorticoid regulated kinase 1)
- SLC20A1 (solute carrier family 20 member 1)
- SLC39A6 (solute carrier family 39 member 6)
- SQLE (squalene epoxidase)
- SSMEM1 (serine rich single-pass membrane protein 1)
- UMPS (uridine monophosphate synthetase)
- USH1C (USH1 protein network component harmonin)
- YPEL5 (yippee like 5)
